# OXYPHENBUTAZONE

Organism: Homo sapiens
Source: Probes & Drugs

Targets (12):
- ALB (albumin): modulator
- ALDH1A1 (aldehyde dehydrogenase 1 family member A1): biochemical pActivity 4.4
- AMPC: biochemical pActivity 4.35
- CYP3A4 (cytochrome P450 family 3 subfamily A member 4): biochemical pActivity 4.5
- HPGD (15-hydroxyprostaglandin dehydrogenase): biochemical pActivity 4.4
- MAPT (microtubule associated protein tau): biochemical pActivity 4.8
- NAPRT (nicotinate phosphoribosyltransferase): biochemical pActivity 9.52
- PTGS1 (prostaglandin-endoperoxide synthase 1): biochemical pActivity 4.88
- PTGS2 (prostaglandin-endoperoxide synthase 2): inhibitor; drug target
- RORC (RAR related orphan receptor C): biochemical pActivity 5.3
- SLC22A6 (solute carrier family 22 member 6): cellular pActivity 4.5
- TGR: biochemical pActivity 5.0
